Compound: tolcapone
Species: Homo sapiens
Database: DrugCentral

Targets (4):
- COMT (catechol-O-methyltransferase): inhibitor; mechanism of action; pKi 9.569; enzyme
- GPR35 (G protein-coupled receptor 35): pEC50 5.13; gpcr
- KLF10 (KLF transcription factor 10): pIC50 4.3; nuclear other
- TTR (transthyretin): pKd 7.69; secreted
